Organism: Danio rerio
Source: Alliance of Genome Resources disease annotations
Further genes annotated only to more specific terms: 687
Evidence codes: IEA electronic annotation

Associated genes (98):
- il10 (interleukin 10): implicated via orthology, IEA based on IL10 (Hsa)
- apoa1b (apolipoprotein A1b): implicated via orthology, IEA based on Apoa1 (Rno)
- akr1b1.2 (aldo-keto reductase family 1, member B1 (aldose reductase), tandem duplicate 2): implicated via orthology, IEA based on AKR1B1 (Hsa)
- si:ch211-261n11.8 (si:ch211-261n11.8): marker via orthology, IEA based on TNFRSF14 (Hsa)
- si:ch211-226m16.2 (si:ch211-226m16.2): marker via orthology, IEA based on CHI3L1 (Hsa)
- furina (furin, paired basic amino acid cleaving enzyme a): marker via orthology, IEA based on FURIN (Hsa)
- abcg5 (ATP binding cassette subfamily G member 5): implicated via orthology, IEA based on ABCG5 (Hsa)
- furinb (furin, paired basic amino acid cleaving enzyme b): marker via orthology, IEA based on FURIN (Hsa)
- aldh3a2a (aldehyde dehydrogenase 3 family, member A2a): implicated via orthology, IEA based on ALDH3A1 (Hsa)
- zmp:0000001138 (zmp:0000001138): marker via orthology, IEA based on B2M (Hsa)
- ndufs6 (NADH:ubiquinone oxidoreductase subunit S6): marker via orthology, IEA based on Ndufs6-ps1 (Rno)
- cdh13 (cadherin 13, H-cadherin (heart)): marker via orthology, IEA based on CDH13 (Hsa)
- rela (RELA proto-oncogene, NF-kB subunit a): marker via orthology, IEA based on Rela (Rno)
- kdr (kinase insert domain receptor (a type III receptor tyrosine kinase)): marker via orthology, IEA based on KDR (Hsa), Kdr (Rno)
- f7 (coagulation factor VII): marker via orthology, IEA based on F7 (Hsa)
- pparg (peroxisome proliferator-activated receptor gamma): implicated via orthology, IEA based on Pparg (Rno)
- apobb.1 (apolipoprotein Bb, tandem duplicate 1): implicated via orthology, IEA based on APOB (Hsa)
- hspd1 (heat shock protein family D (Hsp60) member 1): implicated via orthology, IEA based on HSPD1 (Hsa)
- mmp2 (matrix metallopeptidase 2): implicated via orthology, IEA based on MMP2 (Hsa)
- ptger4c (prostaglandin E receptor 4 (subtype EP4) c): implicated via orthology, IEA based on PTGER4 (Hsa)
- akr1b1.1 (aldo-keto reductase family 1, member B1 (aldose reductase), tandem duplicate 1): implicated via orthology, IEA based on AKR1B1 (Hsa)
- igf1 (insulin like growth factor 1): marker via orthology, IEA based on IGF1 (Hsa)
- aldh3a1 (aldehyde dehydrogenase 3 family, member A1): implicated via orthology, IEA based on ALDH3A1 (Hsa)
- il6st (interleukin 6 cytokine family signal transduce): implicated via orthology, IEA based on IL6ST (Hsa)
- tgfbr2b (transforming growth factor beta receptor 2b): marker via orthology, IEA based on TGFBR2 (Hsa)
- mmp13a.1 (matrix metallopeptidase 13a, tandem duplicate 1): implicated via orthology, IEA based on MMP13 (Hsa)
- nppc (natriuretic peptide C): marker via orthology, IEA based on NPPC (Hsa)
- apoba (apolipoprotein Ba): implicated via orthology, IEA based on APOB (Hsa)
- f7i (coagulation factor VIIi): marker via orthology, IEA based on F7 (Hsa)
- lepr (leptin receptor): marker via orthology, IEA based on LEPR (Hsa)
- nme2b.2 (NME/NM23 nucleoside diphosphate kinase 2b, tandem duplicate 2): marker via orthology, IEA based on NME2 (Hsa)
- nme2b.1 (NME/NM23 nucleoside diphosphate kinase 2b, tandem duplicate 1): marker via orthology, IEA based on NME2 (Hsa)
- ifngr1l (interferon gamma receptor 1-like): marker via orthology, IEA based on IFNGR1 (Hsa)
- f13a1b (coagulation factor XIII A chain b): implicated via orthology, IEA based on F13A1 (Hsa)
- f13a1a.1 (coagulation factor XIII A chain a, tandem duplicate 1): implicated via orthology, IEA based on F13A1 (Hsa)
- tgfbr2a (transforming growth factor beta receptor 2a): marker via orthology, IEA based on TGFBR2 (Hsa)
- alox5b.2 (arachidonate 5-lipoxygenase b, tandem duplicate 2): implicated via orthology, IEA based on ALOX5 (Hsa)
- serpina1 (serpin peptidase inhibitor, clade A (alpha-1 antiproteinase, antitrypsin), member 1): implicated via orthology, IEA based on SERPINA1 (Hsa)
- tgfb1a (transforming growth factor, beta 1a): marker via orthology, IEA based on TGFB1 (Hsa)
- apoa1a (apolipoprotein A1a): implicated via orthology, IEA based on Apoa1 (Rno)
- lmna (lamin A): marker via orthology, IEA based on Lmna (Rno)
- apobb.2 (apolipoprotein Bb, tandem duplicate 2): implicated via orthology, IEA based on APOB (Hsa)
- mmp14b (matrix metallopeptidase 14b (membrane-inserted)): marker via orthology, IEA based on MMP14 (Hsa), Mmp14 (Rno)
- mmp30 (matrix metallopeptidase 30): implicated via orthology, IEA based on MMP12 (Hsa), MMP3 (Hsa)
- hgfb (hepatocyte growth factor b): marker via orthology, IEA based on HGF (Hsa)
- cd36 (CD36 molecule (CD36 blood group)): marker via orthology, IEA based on CD36 (Hsa)
- egr1 (early growth response 1): marker via orthology, IEA based on EGR1 (Hsa)
- mmp13b (matrix metallopeptidase 13b): implicated via orthology, IEA based on MMP13 (Hsa)
- mmp9 (matrix metallopeptidase 9): implicated via orthology, IEA based on MMP9 (Hsa), Mmp9 (Rno)
- lipeb (lipase E, hormone sensitive type b): marker via orthology, IEA based on LIPE (Hsa) | implicated via orthology, IEA based on Lipe (Rno)
- map3k7 (mitogen-activated protein kinase kinase kinase 7): implicated via orthology, IEA based on Map3k7 (Rno)
- alpl (alkaline phosphatase, biomineralization associated): marker via orthology, IEA based on ALPL (Hsa)
- zgc:153631 (zgc:153631): marker via orthology, IEA based on TNFRSF14 (Hsa)
- hp (haptoglobin): implicated via orthology, IEA based on HP (Hsa)
- si:dkey-23c22.5 (si:dkey-23c22.5): marker via orthology, IEA based on TNFRSF14 (Hsa)
- pappab (pregnancy-associated plasma protein A, pappalysin 1b): marker via orthology, IEA based on PAPPA (Hsa)
- met (MET proto-oncogene, receptor tyrosine kinase): marker via orthology, IEA based on MET (Hsa)
- si:dkey-23c22.9 (si:dkey-23c22.9): marker via orthology, IEA based on TNFRSF14 (Hsa)
- alox5a (arachidonate 5-lipoxygenase a): implicated via orthology, IEA based on ALOX5 (Hsa)
- alox5ap (arachidonate 5-lipoxygenase activating protein): marker via orthology, IEA based on ALOX5AP (Hsa)
- pon1 (paraoxonase 1): implicated via orthology, IEA based on PON1 (Hsa)
- acat1 (acetyl-CoA acetyltransferase 1): marker via orthology, IEA based on ACAT1 (Hsa)
- itga2.3 (integrin, alpha 2 (CD49B, alpha 2 subunit of VLA-2 receptor), tandem duplicate 3): implicated via orthology, IEA based on ITGA2 (Hsa)
- zgc:113828 (zgc:113828): implicated via orthology, IEA based on SERPINA1 (Hsa)
- ccl35.1 (chemokine (C-C motif) ligand 35, duplicate 1): marker via orthology, IEA based on Ccl5 (Rno)
- tnfsf10 (TNF superfamily member 10): implicated via orthology, IEA based on TNFSF10 (Hsa)
- itga2.2 (integrin subunit alpha 2, tandem duplicate 2): implicated via orthology, IEA based on ITGA2 (Hsa)
- lipea (lipase E, hormone sensitive type a): implicated via orthology, IEA based on Lipe (Rno) | marker via orthology, IEA based on LIPE (Hsa)
- esr1 (estrogen receptor 1): implicated via orthology, IEA based on ESR1 (Hsa)
- tnfrsf14 (TNF receptor superfamily member 14): marker via orthology, IEA based on TNFRSF14 (Hsa)
- lcat (lecithin-cholesterol acyltransferase): implicated via orthology, IEA based on LCAT (Hsa)
- ptgs2b (prostaglandin-endoperoxide synthase 2b): implicated via orthology, IEA based on PTGS2 (Hsa)
- npy (neuropeptide Y): implicated via orthology, IEA based on NPY (Hsa)
- mgp (matrix Gla protein): implicated via orthology, IEA based on MGP (Hsa)
- ccl35.2 (chemokine (C-C motif) ligand 35, duplicate 2): marker via orthology, IEA based on Ccl5 (Rno)
- abcg8 (ATP binding cassette subfamily G member 8): implicated via orthology, IEA based on ABCG8 (Hsa)
- ptger4b (prostaglandin E receptor 4 (subtype EP4) b): implicated via orthology, IEA based on PTGER4 (Hsa)
- tnfsf10l (TNF superfamily member 10, like): implicated via orthology, IEA based on TNFSF10 (Hsa)
- serpina1l (serine (or cysteine) proteinase inhibitor, clade A (alpha-1 antiproteinase, antitrypsin), member 1, like): implicated via orthology, IEA based on SERPINA1 (Hsa)
- il15 (interleukin 15): marker via orthology, IEA based on IL15 (Hsa)
- b2m (beta-2-microglobulin): marker via orthology, IEA based on B2M (Hsa)
- tlr4ba (toll-like receptor 4b, duplicate a): implicated via orthology, IEA based on TLR4 (Hsa)
- mmp14a (matrix metallopeptidase 14a (membrane-inserted)): marker via orthology, IEA based on MMP14 (Hsa), Mmp14 (Rno)
- ptgs2a (prostaglandin-endoperoxide synthase 2a): implicated via orthology, IEA based on PTGS2 (Hsa)
- tgfb1b (transforming growth factor, beta 1b): marker via orthology, IEA based on TGFB1 (Hsa)
- hgfa (hepatocyte growth factor a): marker via orthology, IEA based on HGF (Hsa)
- loxa (lysyl oxidase a): implicated via orthology, IEA based on Lox (Rno)
- itga7 (integrin subunit alpha 7): marker via orthology, IEA based on Itga7 (Rno)
- il1b (interleukin 1, beta): implicated via orthology, IEA based on IL1B (Hsa) | marker via orthology, IEA based on IL1B (Hsa), Il1b (Rno)
- ntd5 (ntl-dependent gene 5): marker via orthology, IEA based on APOH (Hsa)
- alox5b.1 (arachidonate 5-lipoxygenase b, tandem duplicate 1): implicated via orthology, IEA based on ALOX5 (Hsa)
- ldlrb (low density lipoprotein receptor b): implicated via orthology, IEA based on LDLR (Hsa)
- alox5b.3 (arachidonate 5-lipoxygenase b, tandem duplicate 3): implicated via orthology, IEA based on ALOX5 (Hsa)
- ptger4a (prostaglandin E receptor 4 (subtype EP4) a): implicated via orthology, IEA based on PTGER4 (Hsa)
- ldlra (low density lipoprotein receptor a): implicated via orthology, IEA based on LDLR (Hsa)
- igfbp3 (insulin like growth factor binding protein 3): marker via orthology, IEA based on IGFBP3 (Hsa)
- pappaa (pregnancy-associated plasma protein A, pappalysin 1a): marker via orthology, IEA based on PAPPA (Hsa)
- nme2a (NME/NM23 nucleoside diphosphate kinase 2a): marker via orthology, IEA based on NME2 (Hsa)

Disease: arteriosclerosis
An artery disease that is characterized by a thickening and hardening of arterial walls in the arteries.
Identifier: DOID:2349
Synonyms: arterioscleroses; ARTERIOSCLEROSIS DISORDER; arteriosclerotic vascular disease
Parent terms: is a artery disease; is a Arterial Occlusive Diseases
Child terms with annotated genes: Schimke immuno-osseous dysplasia (1); intracranial arteriosclerosis (53); arteriosclerotic cardiovascular disease (129); coronary artery disease (655); intermittent claudication (13); arteriosclerosis obliterans (1); arteriolosclerosis (7)
